# regulation of NADP metabolic process

Organism: Sus scrofa
Source: Gene Ontology annotations
Aspect: biological process
Evidence codes: IEA electronic annotation

Any process that modulates the frequency, rate or extent of NADP metabolic process.

Genes annotated directly (1):
- ME1 (malic enzyme 1): involved in, IEA

Further genes annotated to more specific terms (1):
TIGAR

Identifier: GO:1902031
Synonyms: regulation of NADP (oxidized) metabolic process; regulation of NADP (oxidized) metabolism; regulation of NADP (reduced) metabolic process; regulation of NADP (reduced) metabolism; regulation of NADP metabolism; regulation of NADPH metabolic process
Parent terms: is a regulation of purine nucleotide metabolic process
Regulates: regulates NADP+ metabolic process
Child terms with annotated genes: regulation of pentose-phosphate shunt (1)
